# mmu-miR-3110-5p

Organism: Mus musculus
Source: Enrichr library miRTarBase 2017
Set type: experimentally supported targets of a microRNA
Resource: http://mirtarbase.mbc.nctu.edu.tw/

Genes (172):
Abcd2, Abitram, Abl2, Adarb1, Adsl, Agtrap, Aida, Ankrd37, Arl16, Asxl2, Auts2, B4galt6, Bri3bp, Btaf1, Btc, C3ORF33, C4ORF46, C8ORF34, C9ORF64, Ca5a, Ca5b, Camk4, Cand2, Ccdc167, Ccdc78,
Cd22, Cd300a, Cd8b1, Chek2, Chic1, Chrnb4, Clmn, Cpm, Csf2rb, Csf3r, Cxcl11, Ddx3y, Dele1, Dennd4c, Dkc1, Dnlz, Efr3b, Elf1, Emc8, Epg5, Ercc4, Erich1, F2r, Fbxl3, Fbxo22,
Ftsj1, Gabpb1, Gad2, Gemin8, Gga2, Glrx2, Glyctk, Cycs, Gna15, Gnal, Gpr157, Gprc5c, Grm1, Haus2, Hecw1, Hltf, Homer2, Hyal1, Hykk, Ifngr2, Iho1, Il11, Il1rl1, Inip, Ints6,
Kcnj5, Kcnn1, Kdm7a, Kdsr, Kif5b, Sco1, Kremen2, Lpl, Lrrc3, Lrrc8e, Magt1, Mau2, Mc1r, Med16, METTL2A, Mfhas1, Mlh3, Mob4, Mpp7, Mprip, Mpv17, Mrpl19, Mrpl45, Myo1e, Mysm1,
Nav1, Ndufaf7, Nek7, Nol10, Npy1r, Nudt19, Nwd1, Ogdh, Pbxip1, Pdpk1, Pdzd2, Peli2, Pigh, Pik3c2a, Pla2g2d, Pkd2, Ptpn7, Pwwp2a, Pxmp4, Rab27a, Rab27b, Rad51d, Rangap1, Rhag, Rhbdl2,
Rmi2, Rnf168, Rpl7l1, Rprd1a, Samd8, Sass6, Septin9, Slc23a1, Slc25a34, Slc35g1, Rft1, Slc6a2, Snx30, Ssr1, Syt11, Taf1, Taf1a, Tbc1d24, Tcea1, Timm17b, Tmem245, Tmem69, Tmlhe, Tns4, Tprkb,
Trappc9, Trim39, Trim72, Trip4, Ttc38, Ubxn2a, Ubxn8, Urb2, Usp45, Uvrag, Xcr1, Ybey, Yeats2, Zbtb9, Zfp316, Zfp329, Zfp553, Zfyve27, Zmym5, ZNF226, ZNF397, ZNF471
